relaxation of vascular associated smooth muscle (GO:0060087)
Homo sapiens, miEAA, GO Annotations indirect mature

microRNAs (4):
hsa-miR-377-3p hsa-miR-197-3p hsa-miR-206 hsa-miR-378a-3p
